# KEGG_MEDICUS_REFERENCE_ACTIVATION_OF_CRK_DOCK_RAC1_PATHWAY

Organism: Homo sapiens
Source: MSigDB 2026.2.Hs, KEGG MEDICUS pathways

Pathway Definition from KEGG: PtdSer(outer) -> MFGE8 -> (ITGAV+ITGB3,ITGB5) -> FAK -> (CAS+CRK) -> (DOCK1+ELMO1) -> RAC1. Activation of CRK-DOCK-Rac1 pathway. Pathway ID: N01761. Pathway type: Reference. Pathway class: nt06535 Efferocytosis.

Members (10):
PTK2, BCAR1, RAC1, MFGE8, DOCK1, ITGAV, ITGB3, CRK, ITGB5, ELMO1

Exact source: N01761
